Set: MP:0004973 increased regulatory T cell number
Species: Mus musculus
Database: Enrichr library MGI Mammalian Phenotype 2017
Set type: genes associated with a phenotype

Genes (13):
Bcl2l11, Cd247, Cd5, Foxp3, Il2, Lrba, Mir146, Pdcd1, Pi16, Ptpn22, Sytl1, Tgfb1, Txnip
